microRNA set: RP11-18I14.10
Species: Homo sapiens
Database: miEAA, NPInter mature

microRNAs (2):
- hsa-miR-296-3p
- hsa-miR-744-3p
